Set: LIVER ENZYME LEVELS (ALANINE TRANSAMINASE)
Species: Homo sapiens
Database: Enrichr library GWAS Catalog 2025
Set type: genes mapped to variants associated with a trait
Resource: https://www.ebi.ac.uk/gwas

Genes (141):
ABCB1, ABCG8, ABO, ACTG1, ADAMTS7, ADAMTS9, AGBL2, AHCY, AHNAK, AKNA, ALDH1L1, ANO5, ANPEP, APOE, APOH, APOL3, ARHGEF19, ATF1, ATP8B1, BRD7, BRWD1, CCDC102B, CD276, CD93, CDK6,
CELF2, CFH, CFL2, CHEK2, CNOT1, COBLL1, CPN1, CYFIP2, CYP2A6, DCAF12, DHRS9, DLG5, DMRTA2, DMTN, E2F3, EFHD1, EFNA1, ENTPD7, EPB41L4B, ERLIN1, ETV5, ETV6, EYA2, FCGR2C, FNBP1L,
FOXN2, FRAT1, FRMD8, FTO, GALNT13, GPAM, GSS, GSTM1, HPR, HSD17B13, IFT80, IL32, INSR, ITGA1, ITPR2, KCNJ2, KLF10, KLRC2, L2HGDH, L3MBTL3, LEPR, MAFB, MAFF, MAPK10, MAST3,
MBNL1, MFHAS1, MLH1, MLIP, MMADHC, MSL2, MSRA, MTTP, MYCT1, NDRG4, NDUFAF6, NEDD4L, NINJ1, NIPSNAP2, NLRP3, NYNRIN, OSGIN1, OTUD7B, PANX1, PDS5B, PEPD, PIK3AP1, PIK3R1, PKN2, PMFBP1,
PNPLA3, POM121C, PPARG, PRUNE1, PTEN, PTGES3, PTTG1IP, RGS5, RORA, RPS26, S1PR2, SAMM50, SERPINA1, SH2B3, SHROOM3, SIRPA, SKI, SLC2A2, SLC2A4, SLC33A1, SLC39A11, SLCO1B3, SMCO4, SNX5, SOX6,
SOX7, SPTLC3, SRP14, ST6GALNAC3, STAG1, STARD10, TARS2, THBS1, TM6SF2, TMEM147, TOR1B, TRIB1, TRIM5, USP35, VEGFA, ZNF827
